GO term: cholinesterase activity
Species: Bos taurus
Database: Gene Ontology annotations
Description: Catalysis of the reaction: an acylcholine + H2O = choline + a carboxylic acid anion.
Identifier: GO:0004104
Parent terms: is a carboxylic ester hydrolase activity
Child terms with annotated genes: acetylcholinesterase activity (2)
Aspect: molecular function
Evidence codes: IEA electronic annotation; ISS sequence or structural similarity

Genes annotated directly (2):
- ACHE (acetylcholinesterase): enables, IEA
- BCHE (butyrylcholinesterase): enables, IEA; ISS
